Organism: Saccharomyces cerevisiae S288C
Source: Alliance of Genome Resources disease annotations
Evidence codes: IEA electronic annotation

Associated genes (5):
- BLM10 (proteasome activator BLM10): implicated via orthology, IEA based on Psme4 (Mmu)
- APL1 (Apl1p): implicated via orthology, IEA based on Ap1b1 (Mmu)
- RFX1 (Rfx1p): implicated via orthology, IEA based on Rfx3 (Mmu)
- APL2 (Apl2p): implicated via orthology, IEA based on Ap1b1 (Mmu)
- KEX2 (kexin KEX2): implicated via orthology, IEA based on Pcsk5 (Mmu)

Disease: visceral heterotaxy
A physical disorder characterized by the abnormal distribution of the major visceral organs within the chest and abdomen.
Identifier: DOID:0050545
Synonyms: asplenia syndrome; asplenia syndromes; asplenia with cardiovascular anomalies; bilateral right-sidedness sequence; heterotaxia; heterotaxia syndrome
Parent terms: is a physical disorder; is a congenital heart disease; is a syndrome; is a splenic disease; is a Multiple Abnormalities
